microRNA set: Glis1
Species: Mus musculus
Database: miEAA, NPInter mature

microRNAs (16):
mmu-miR-135a-5p, mmu-miR-135b-5p, mmu-miR-15a-5p, mmu-miR-15b-5p, mmu-miR-16-5p, mmu-miR-1907, mmu-miR-193a-3p, mmu-miR-195a-5p, mmu-miR-205-5p, mmu-miR-322-5p, mmu-miR-370-3p, mmu-miR-497a-5p, mmu-miR-503-5p, mmu-miR-6342, mmu-miR-6353, mmu-miR-6419
